# absent somites

Organism: Mus musculus (genes given as human orthologs)
Source: Harmonizome dataset MPO Gene-Phenotype Associations
Set type: phenotype
Association: gene-phenotype associations from phenotyping studies of knockout mice
Measurement: association by various assays depending on phenotype

absence of mesodermal clusters that are arranged segmentally along the anterior posterior axis of an embryo (Mammalian Phenotype Ontology, MP_0006386)

Genes (34):
- LEFTY2 (left-right determination factor 2)
- RBM3 (RNA binding motif protein 3)
- PTK2 (protein tyrosine kinase 2)
- FN1 (fibronectin 1)
- TBXT (T-box transcription factor T)
- TCF7L1 (transcription factor 7 like 1)
- MESP2 (mesoderm posterior bHLH transcription factor 2)
- NODAL (nodal growth differentiation factor)
- DCTN1 (dynactin subunit 1)
- MDM4 (MDM4 regulator of p53)
- PRKCI (protein kinase C iota)
- FGF8 (fibroblast growth factor 8)
- CRIPTO (cripto, EGF-CFC family member)
- POGLUT1 (protein O-glucosyltransferase 1)
- CHRD (chordin)
- DDX11 (DEAD/H-box helicase 11)
- RAC1 (Rac family small GTPase 1)
- PDPK1 (3-phosphoinositide dependent protein kinase 1)
- HSD17B12 (hydroxysteroid 17-beta dehydrogenase 12)
- KAT2A (lysine acetyltransferase 2A)
- FGFR1 (fibroblast growth factor receptor 1)
- AFDN (afadin, adherens junction formation factor)
- AMN (amnion associated transmembrane protein)
- MESP1 (mesoderm posterior bHLH transcription factor 1)
- DAXX (death domain associated protein)
- DNMT1 (DNA methyltransferase 1)
- QKI (QKI, KH domain containing RNA binding)
- PALB2 (partner and localizer of BRCA2)
- EPB41L5 (erythrocyte membrane protein band 4.1 like 5)
- PLK4 (polo like kinase 4)
- CUBN (cubilin)
- MAP4K4 (mitogen-activated protein kinase kinase kinase kinase 4)
- SCX (scleraxis bHLH transcription factor)
- MTHFD1 (methylenetetrahydrofolate dehydrogenase, cyclohydrolase and formyltetrahydrofolate synthetase 1)

Link: http://www.informatics.jax.org/searches/Phat.cgi?id=MP:0006386
